microRNA set: CRISP3
Species: Homo sapiens
Database: miEAA, miRTarBase mature

microRNAs (1):
- hsa-miR-1229-3p
